Organism: Danio rerio
Source: Alliance of Genome Resources disease annotations
Evidence codes: IEA electronic annotation

Associated genes (15):
- cyp1a (cytochrome P450, family 1, subfamily A): implicated via orthology, IEA based on CYP1A1 (Hsa)
- eif4a3 (eukaryotic translation initiation factor 4A3): implicated via orthology, IEA based on EIF4A3 (Hsa)
- fkbp8 (FKBP prolyl isomerase 8): implicated via orthology, IEA based on Fkbp8 (Mmu)
- flnba (filamin B a): implicated via orthology, IEA based on FLNB (Hsa)
- flnbb (filamin B b): implicated via orthology, IEA based on FLNB (Hsa)
- fras1 (Fraser extracellular matrix complex subunit 1): implicated via orthology, IEA based on Fras1 (Mmu)
- gli3 (GLI family zinc finger 3): marker via orthology, IEA based on Gli3 (Rno)
- grip1 (glutamate receptor interacting protein 1): implicated via orthology, IEA based on Grip1 (Mmu)
- hoxd12a (homeobox D12a): implicated via orthology, IEA based on HOXD12 (Hsa)
- hoxd13a (homeobox D13a): implicated via orthology, IEA based on HOXD13 (Hsa)
- pitx1 (paired-like homeodomain 1): implicated via orthology, IEA based on PITX1 (Hsa), Pitx1 (Mmu)
- ret (ret proto-oncogene receptor tyrosine kinase): implicated via orthology, IEA based on Ret (Mmu)
- tcirg1a (T cell immune regulator 1, ATPase H+ transporting V0 subunit a3a): implicated via orthology, IEA based on Tcirg1 (Mmu)
- tcirg1b (T cell immune regulator 1, ATPase H+ transporting V0 subunit a3b): implicated via orthology, IEA based on Tcirg1 (Mmu)
- wnt7aa (wingless-type MMTV integration site family, member 7Aa): implicated via orthology, IEA based on WNT7A (Hsa)

Further genes annotated to more specific terms (2):
- dse (dermatan sulfate epimerase)
- rbm10 (RNA binding motif protein 10)

Disease: clubfoot
A bone development disease where one or both are inclined inwards, axially rotated outwards, and pointing downwards with concomitant soft tissue abnormalities.
Identifier: DOID:11836
Synonyms: CCF; clubfeet; Congenital Clubfeet; Congenital Clubfoot; congenital clubfoot with or without deficiency of long bones and/or mirror-image polydactyly; congenital equinovarus
Parent terms: is a bone development disease; is a Talipes
Child terms with annotated genes: Ehlers-Danlos syndrome musculocontractural type 2 (1); TARP syndrome (1)
